Organism: Saccharomyces cerevisiae S288C
Source: Saccharomyces Genome Database phenotype annotations (part 1 of 3)

Genes whose perturbation gives this phenotype (1102):
- MRH4: null, homozygous diploid, competitive growth PMID:23103169
- YDR203W: null, homozygous diploid, competitive growth PMID:23103169
- YVH1: null, homozygous diploid, competitive growth PMID:23103169
- SNF1: null, homozygous diploid, competitive growth PMID:23103169
- MTG1: null, homozygous diploid, competitive growth PMID:23103169
- MRP49: null, homozygous diploid, competitive growth PMID:23103169
- CCZ1: null, homozygous diploid, competitive growth PMID:23103169
- SFC1: null, homozygous diploid, competitive growth PMID:23103169
- MAK10: null, homozygous diploid, competitive growth PMID:23103169
- YMR031W-A: null, homozygous diploid, competitive growth PMID:23103169
- GCV3: null, homozygous diploid, competitive growth PMID:23103169
- SNF8: null, homozygous diploid, competitive growth PMID:23103169
- CYS4: null, homozygous diploid, competitive growth PMID:23103169
- YCK3: null, homozygous diploid, competitive growth PMID:23103169
- RSM25 (mitochondrial 37S ribosomal protein mS23 RSM25): null, homozygous diploid, competitive growth PMID:23103169
- NEM1: null, homozygous diploid, competitive growth PMID:23103169
- DHH1: null, homozygous diploid, competitive growth PMID:23103169
- RPB9: null, homozygous diploid, competitive growth PMID:23103169
- YLR294C: null, homozygous diploid, competitive growth PMID:23103169
- ESC2: null, homozygous diploid, competitive growth PMID:23103169
- DGR2: null, homozygous diploid, competitive growth PMID:23103169
- UBP9: null, homozygous diploid, competitive growth PMID:23103169
- YCL007C: null, homozygous diploid, competitive growth PMID:23103169
- AIM44 (Aim44p): null, homozygous diploid, competitive growth PMID:23103169
- RAS2 (Ras family GTPase RAS2): null, homozygous diploid, competitive growth PMID:23103169
- YPT7: null, homozygous diploid, competitive growth PMID:23103169
- GEF1: null, homozygous diploid, competitive growth PMID:23103169
- VPH2: null, homozygous diploid, competitive growth PMID:23103169
- MZM1: null, homozygous diploid, competitive growth PMID:23103169
- APJ1: null, homozygous diploid, competitive growth PMID:23103169
- NGL1: null, homozygous diploid, competitive growth PMID:23103169
- VPS45: null, homozygous diploid, competitive growth PMID:23103169
- FTR1: null, homozygous diploid, competitive growth PMID:23103169
- PET8: null, homozygous diploid, competitive growth PMID:23103169
- RPL19B: null, homozygous diploid, competitive growth PMID:23103169
- SLM3: null, homozygous diploid, competitive growth PMID:23103169
- MOG1: null, homozygous diploid, competitive growth PMID:23103169
- ARL1: null, homozygous diploid, competitive growth PMID:23103169
- UBR1: null, homozygous diploid, competitive growth PMID:23103169
- YJR018W: null, homozygous diploid, competitive growth PMID:23103169
- SNC2: null, homozygous diploid, competitive growth PMID:23103169
- YIM2: null, homozygous diploid, competitive growth PMID:23103169
- CSF1: null, homozygous diploid, competitive growth PMID:23103169
- PUS7: null, homozygous diploid, competitive growth PMID:23103169
- RGD1: null, homozygous diploid, competitive growth PMID:23103169
- YOL035C: null, homozygous diploid, competitive growth PMID:23103169
- PEP8: null, homozygous diploid, competitive growth PMID:23103169
- PET122: null, homozygous diploid, competitive growth PMID:23103169
- DCS1: null, homozygous diploid, competitive growth PMID:23103169
- LPD1: null, homozygous diploid, competitive growth PMID:23103169
- SDH2: null, homozygous diploid, competitive growth PMID:23103169
- GCN5: null, homozygous diploid, competitive growth PMID:23103169
- MSS51 (Mss51p): null, homozygous diploid, competitive growth PMID:23103169
- MMM1: null, homozygous diploid, competitive growth PMID:23103169
- HTZ1: null, homozygous diploid, competitive growth PMID:23103169
- YKE2: null, homozygous diploid, competitive growth PMID:23103169
- SAC7: null, homozygous diploid, competitive growth PMID:23103169
- CAT8: null, homozygous diploid, competitive growth PMID:23103169
- PMP3: null, homozygous diploid, competitive growth PMID:23103169
- FSH1: null, homozygous diploid, competitive growth PMID:23103169
- MAM33: null, homozygous diploid, competitive growth PMID:23103169
- COX23: null, homozygous diploid, competitive growth PMID:23103169
- MCT1: null, homozygous diploid, competitive growth PMID:23103169
- ARV1: null, homozygous diploid, competitive growth PMID:23103169
- AIM24: null, homozygous diploid, competitive growth PMID:23103169
- STP22: null, homozygous diploid, competitive growth PMID:23103169
- VAN1 (Van1p): null, homozygous diploid, competitive growth PMID:23103169
- RPL24B: null, homozygous diploid, competitive growth PMID:23103169
- NAB6: null, homozygous diploid, competitive growth PMID:23103169
- QCR9: null, homozygous diploid, competitive growth PMID:23103169
- DBP3: null, homozygous diploid, competitive growth PMID:23103169
- APS1: null, homozygous diploid, competitive growth PMID:23103169
- RPL1B (60S ribosomal protein uL1 RPL1B): null, homozygous diploid, competitive growth PMID:23103169
- RRT12: null, homozygous diploid, competitive growth PMID:23103169
- RCF2: null, homozygous diploid, competitive growth PMID:23103169
- IMP21: null, homozygous diploid, competitive growth PMID:23103169
- PET123: null, homozygous diploid, competitive growth PMID:23103169
- CQD1: null, homozygous diploid, competitive growth PMID:23103169
- MON2: null, homozygous diploid, competitive growth PMID:23103169
- YGR122W: null, homozygous diploid, competitive growth PMID:23103169
- ATP10: null, homozygous diploid, competitive growth PMID:23103169
- BUR2: null, homozygous diploid, competitive growth PMID:23103169
- MDM35: null, homozygous diploid, competitive growth PMID:23103169
- YGL214W: null, homozygous diploid, competitive growth PMID:23103169
- MRS2: null, homozygous diploid, competitive growth PMID:23103169
- ATF1 (alcohol O-acetyltransferase): null, homozygous diploid, competitive growth PMID:23103169
- MRP1: null, homozygous diploid, competitive growth PMID:23103169
- ATP14: null, homozygous diploid, competitive growth PMID:23103169
- IES2: null, homozygous diploid, competitive growth PMID:23103169
- SHP1: null, homozygous diploid, competitive growth PMID:23103169
- MRP7: null, homozygous diploid, competitive growth PMID:23103169
- SCW10: null, homozygous diploid, competitive growth PMID:23103169
- SFP1: null, homozygous diploid, competitive growth PMID:23103169
- SNF6: null, homozygous diploid, competitive growth PMID:23103169
- GAL80: null, homozygous diploid, competitive growth PMID:23103169
- THO2: null, homozygous diploid, competitive growth PMID:23103169
- SRC1: null, homozygous diploid, competitive growth PMID:23103169
- VPS38: null, homozygous diploid, competitive growth PMID:23103169
- VPS51: null, homozygous diploid, competitive growth PMID:23103169
- VMA10: null, homozygous diploid, competitive growth PMID:23103169
- DUG1: null, homozygous diploid, competitive growth PMID:23103169
- LGE1: null, homozygous diploid, competitive growth PMID:23103169
- GPC1: null, homozygous diploid, competitive growth PMID:23103169
- JEN1: null, homozygous diploid, competitive growth PMID:23103169
- PAP2: null, homozygous diploid, competitive growth PMID:23103169
- JJJ1: null, homozygous diploid, competitive growth PMID:23103169
- LAA1: null, homozygous diploid, competitive growth PMID:23103169
- BMH1: null, homozygous diploid, competitive growth PMID:23103169
- MRPL51: null, homozygous diploid, competitive growth PMID:23103169
- MEH1: null, homozygous diploid, competitive growth PMID:23103169
- CBP1: null, homozygous diploid, competitive growth PMID:23103169
- VPS17: null, homozygous diploid, competitive growth PMID:23103169
- BDF1 (chromatin-binding protein BDF1): null, homozygous diploid, competitive growth PMID:23103169
- YLR252W: null, homozygous diploid, competitive growth PMID:23103169
- VPS25: null, homozygous diploid, competitive growth PMID:23103169
- PDB1: null, homozygous diploid, competitive growth PMID:23103169
- UBP3: null, homozygous diploid, competitive growth PMID:23103169
- HPC2: null, homozygous diploid, competitive growth PMID:23103169
- COG8: null, homozygous diploid, competitive growth PMID:23103169
- MRPS8: null, homozygous diploid, competitive growth PMID:23103169
- AAT1: null, homozygous diploid, competitive growth PMID:23103169
- RPP2B: null, homozygous diploid, competitive growth PMID:23103169
- VAC7: null, homozygous diploid, competitive growth PMID:23103169
- RPS25A: null, homozygous diploid, competitive growth PMID:23103169
- SPT4: null, homozygous diploid, competitive growth PMID:23103169
- BIK1: null, homozygous diploid, competitive growth PMID:23103169
- ADA2: null, homozygous diploid, competitive growth PMID:23103169
- NOT5: null, homozygous diploid, competitive growth PMID:23103169
- APL4: null, homozygous diploid, competitive growth PMID:23103169
- YGL042C: null, homozygous diploid, competitive growth PMID:23103169
- ATP17: null, homozygous diploid, competitive growth PMID:23103169
- YGR219W: null, homozygous diploid, competitive growth PMID:23103169
- HAP4: null, homozygous diploid, competitive growth PMID:23103169
- CQD2: null, homozygous diploid, competitive growth PMID:23103169
- NMD2: null, homozygous diploid, competitive growth PMID:23103169
- PIF1: null, homozygous diploid, competitive growth PMID:23103169
- SNF7: null, homozygous diploid, competitive growth PMID:23103169
- RPL12B: null, homozygous diploid, competitive growth PMID:23103169
- BOL3: null, homozygous diploid, competitive growth PMID:23103169
- SRP40: null, homozygous diploid, competitive growth PMID:23103169
- YOL050C: null, homozygous diploid, competitive growth PMID:23103169
- CYK3: null, homozygous diploid, competitive growth PMID:23103169
- MDS3: null, homozygous diploid, competitive growth PMID:23103169
- MRPL37: null, homozygous diploid, competitive growth PMID:23103169
- YJL022W: null, homozygous diploid, competitive growth PMID:23103169
- MRS1: null, homozygous diploid, competitive growth PMID:23103169
- COA1: null, homozygous diploid, competitive growth PMID:23103169
- YOR345C: null, homozygous diploid, competitive growth PMID:23103169
- APS3: null, homozygous diploid, competitive growth PMID:23103169
- ATS1: null, homozygous diploid, competitive growth PMID:23103169
- DFG5: null, homozygous diploid, competitive growth PMID:23103169
- YPL062W: null, homozygous diploid, competitive growth PMID:23103169
- SDH1: null, homozygous diploid, competitive growth PMID:23103169
- CLB5: null, homozygous diploid, competitive growth PMID:23103169
- SXM1: null, homozygous diploid, competitive growth PMID:23103169
- COX16 (Cox16p): null, homozygous diploid, competitive growth PMID:23103169
- YNL140C (uncharacterized protein): null, homozygous diploid, competitive growth PMID:23103169
- VPS5 (sorting nexin 1): null, homozygous diploid, competitive growth PMID:23103169
- BUD14: null, homozygous diploid, competitive growth PMID:23103169
- MDM38 (ribosome-binding protein MDM38): null, homozygous diploid, competitive growth PMID:23103169
- SED1 (Sed1p): null, homozygous diploid, competitive growth PMID:23103169
- BCH2: null, homozygous diploid, competitive growth PMID:23103169
- MRX14: null, homozygous diploid, competitive growth PMID:23103169
- TMA23: null, homozygous diploid, competitive growth PMID:23103169
- GGC1: null, homozygous diploid, competitive growth PMID:23103169
- UME6: null, homozygous diploid, competitive growth PMID:23103169
- COG5: null, homozygous diploid, competitive growth PMID:23103169
- BEM4: null, homozygous diploid, competitive growth PMID:23103169
- NOP12: null, homozygous diploid, competitive growth PMID:23103169
- SWD1: null, homozygous diploid, competitive growth PMID:23103169
- MDL2: null, homozygous diploid, competitive growth PMID:23103169
- CTF4 (chromatin-binding protein CTF4): null, homozygous diploid, competitive growth PMID:23103169
- SKI8: null, homozygous diploid, competitive growth PMID:23103169
- RPA49: null, homozygous diploid, competitive growth PMID:23103169
- TIM18: null, homozygous diploid, competitive growth PMID:23103169
- OAR1: null, homozygous diploid, competitive growth PMID:23103169
- YNL170W: null, homozygous diploid, competitive growth PMID:23103169
- AFT1: null, homozygous diploid, competitive growth PMID:23103169
- YBR224W: null, homozygous diploid, competitive growth PMID:23103169
- ARP1: null, homozygous diploid, competitive growth PMID:23103169
- RPL29 (60S ribosomal protein eL29 RPL29): null, homozygous diploid, competitive growth PMID:23103169
- CMC1: null, homozygous diploid, competitive growth PMID:23103169
- GIM5: null, homozygous diploid, competitive growth PMID:23103169
- BRE5: null, homozygous diploid, competitive growth PMID:23103169
- YMR315W: null, homozygous diploid, competitive growth PMID:23103169
- PAT1: null, homozygous diploid, competitive growth PMID:23103169
- MRPL24 (mitochondrial 54S ribosomal protein bL28m MRPL24): null, homozygous diploid, competitive growth PMID:23103169
- PHO23: null, homozygous diploid, competitive growth PMID:23103169
- UMP1: null, homozygous diploid, competitive growth PMID:23103169
- RIM8: null, homozygous diploid, competitive growth PMID:23103169
- LOS1: null, homozygous diploid, competitive growth PMID:23103169
- RPL31A (60S ribosomal protein eL31 RPL31A): null, homozygous diploid, competitive growth PMID:23103169
- RSM19: null, homozygous diploid, competitive growth PMID:23103169
- MRPL23: null, homozygous diploid, competitive growth PMID:23103169
- SRB2: null, homozygous diploid, competitive growth PMID:23103169
- PHO86: null, homozygous diploid, competitive growth PMID:23103169
- ISA1: null, homozygous diploid, competitive growth PMID:23103169
- MMS22: null, homozygous diploid, competitive growth PMID:23103169
- RPL17B: null, homozygous diploid, competitive growth PMID:23103169
- HFA1: null, homozygous diploid, competitive growth PMID:23103169
- ATX1: null, homozygous diploid, competitive growth PMID:23103169
- MTQ2 (S-adenosylmethionine-dependent methyltransferase): null, homozygous diploid, competitive growth PMID:23103169
- ATP12: null, homozygous diploid, competitive growth PMID:23103169
- MBR1 (Mbr1p): null, homozygous diploid, competitive growth PMID:23103169
- RPS24A: null, homozygous diploid, competitive growth PMID:23103169
- ERG24: null, homozygous diploid, competitive growth PMID:23103169
- PHO85: null, homozygous diploid, competitive growth PMID:23103169
- APT1: null, homozygous diploid, competitive growth PMID:23103169
- ACK1: null, homozygous diploid, competitive growth PMID:23103169
- YKL169C: null, homozygous diploid, competitive growth PMID:23103169
- MRPL16: null, homozygous diploid, competitive growth PMID:23103169
- YOL036W: null, homozygous diploid, competitive growth PMID:23103169
- VMA5: null, homozygous diploid, competitive growth PMID:23103169
- SOD2: null, homozygous diploid, competitive growth PMID:23103169
- VPS27 (ESCRT-0 subunit protein VPS27): null, homozygous diploid, competitive growth PMID:23103169
- MDM20: null, homozygous diploid, competitive growth PMID:23103169
- RAV1: null, homozygous diploid, competitive growth PMID:23103169
- ATP5: null, homozygous diploid, competitive growth PMID:23103169
- SWI4: null, homozygous diploid, competitive growth PMID:23103169
- VPS52: null, homozygous diploid, competitive growth PMID:23103169
- COQ6: null, homozygous diploid, competitive growth PMID:23103169
- RGT1: null, homozygous diploid, competitive growth PMID:23103169
- ELP3: null, homozygous diploid, competitive growth PMID:23103169
- BEM2: null, homozygous diploid, competitive growth PMID:23103169
- VMA6: null, homozygous diploid, competitive growth PMID:23103169
- APL6: null, homozygous diploid, competitive growth PMID:23103169
- FAR10: null, homozygous diploid, competitive growth PMID:23103169
- CBT1: null, homozygous diploid, competitive growth PMID:23103169
- MAK3: null, homozygous diploid, competitive growth PMID:23103169
- SNT309: null, homozygous diploid, competitive growth PMID:23103169
- CSG2: null, homozygous diploid, competitive growth PMID:23103169
- MDH1: null, homozygous diploid, competitive growth PMID:23103169
- MFT1: null, homozygous diploid, competitive growth PMID:23103169
- RVS167: null, homozygous diploid, competitive growth PMID:23103169
- SCS7 (fatty acid alpha-hydroxylase): null, homozygous diploid, competitive growth PMID:23103169
- ORM2: null, homozygous diploid, competitive growth PMID:23103169
- KKQ8: null, homozygous diploid, competitive growth PMID:23103169
- LDB19: null, homozygous diploid, competitive growth PMID:23103169
- VAM6: null, homozygous diploid, competitive growth PMID:23103169
- RTS1: null, homozygous diploid, competitive growth PMID:23103169
- ZNG1: null, homozygous diploid, competitive growth PMID:23103169
- MRPL6: null, homozygous diploid, competitive growth PMID:23103169
- YNR042W: null, homozygous diploid, competitive growth PMID:23103169
- YOS9: null, homozygous diploid, competitive growth PMID:23103169
- ITC1 (Itc1p): null, homozygous diploid, competitive growth PMID:23103169
- UBA3: null, homozygous diploid, competitive growth PMID:23103169
- MBP1: null, homozygous diploid, competitive growth PMID:23103169
- MRPL35: null, homozygous diploid, competitive growth PMID:23103169
- DEF1: null, homozygous diploid, competitive growth PMID:23103169
- GTF1: null, homozygous diploid, competitive growth PMID:23103169
- ARX1: null, homozygous diploid, competitive growth PMID:23103169
- QCR6: null, homozygous diploid, competitive growth PMID:23103169
- RIM101: null, homozygous diploid, competitive growth PMID:23103169
- DSS1: null, homozygous diploid, competitive growth PMID:23103169
- RPL43A: null, homozygous diploid, competitive growth PMID:23103169
- SPT10: null, homozygous diploid, competitive growth PMID:23103169
- MAL11: null, homozygous diploid, competitive growth PMID:23103169
- MRP21: null, homozygous diploid, competitive growth PMID:23103169
- PHO80: null, homozygous diploid, competitive growth PMID:23103169
- YDR048C: null, homozygous diploid, competitive growth PMID:23103169
- YML100W-A: null, homozygous diploid, competitive growth PMID:23103169
- GSH1: null, homozygous diploid, competitive growth PMID:23103169
- TGS1: null, homozygous diploid, competitive growth PMID:23103169
- COX11: null, homozygous diploid, competitive growth PMID:23103169
- RRF1: null, homozygous diploid, competitive growth PMID:23103169
- ERG28: null, homozygous diploid, competitive growth PMID:23103169
- VMA1: null, homozygous diploid, competitive growth PMID:23103169
- APM1: null, homozygous diploid, competitive growth PMID:23103169
- SWD3: null, homozygous diploid, competitive growth PMID:23103169
- CDC73: null, homozygous diploid, competitive growth PMID:23103169
- RIP1 (ubiquinol--cytochrome-c reductase catalytic subunit RIP1): null, homozygous diploid, competitive growth PMID:23103169
- PBP1: null, homozygous diploid, competitive growth PMID:23103169
- VPS4: null, homozygous diploid, competitive growth PMID:23103169
- OPI9: null, homozygous diploid, competitive growth PMID:23103169
- YML122C (uncharacterized protein): null, homozygous diploid, competitive growth PMID:23103169
- AEP1: null, homozygous diploid, competitive growth PMID:23103169
- GTR2 (Gtr2p): null, homozygous diploid, competitive growth PMID:23103169
- AIM22: null, homozygous diploid, competitive growth PMID:23103169
- RPL6B: null, homozygous diploid, competitive growth PMID:23103169
- MRP17: null, homozygous diploid, competitive growth PMID:23103169
- ARG82: null, homozygous diploid, competitive growth PMID:23103169
- PET112: null, homozygous diploid, competitive growth PMID:23103169
- GAL11: null, homozygous diploid, competitive growth PMID:23103169
- RTT109 (H3 histone acetyltransferase RTT109): null, homozygous diploid, competitive growth PMID:23103169
- RPL21A: null, homozygous diploid, competitive growth PMID:23103169
- AZF1: null, homozygous diploid, competitive growth PMID:23103169
- VPS30: null, homozygous diploid, competitive growth PMID:23103169
- MRPL33: null, homozygous diploid, competitive growth PMID:23103169
- ATG17 (protein kinase regulatory subunit ATG17): null, homozygous diploid, competitive growth PMID:23103169
- EAF1: null, homozygous diploid, competitive growth PMID:23103169
- GYP1 (GTPase-activating protein GYP1): null, homozygous diploid, competitive growth PMID:23103169
- KCS1: null, homozygous diploid, competitive growth PMID:23103169
- PEP12: null, homozygous diploid, competitive growth PMID:23103169
- IAT4: null, homozygous diploid, competitive growth PMID:23103169
- ILM1: null, homozygous diploid, competitive growth PMID:23103169
- YDR230W: null, homozygous diploid, competitive growth PMID:23103169
- UBP7 (ubiquitin-specific protease UBP7): null, homozygous diploid, competitive growth PMID:23103169
- VPS24: null, homozygous diploid, competitive growth PMID:23103169
- PET130: null, homozygous diploid, competitive growth PMID:23103169
- GUT2: null, homozygous diploid, competitive growth PMID:23103169
- NUP120: null, homozygous diploid, competitive growth PMID:23103169
- YDL068W: null, homozygous diploid, competitive growth PMID:23103169
- DFG16: null, homozygous diploid, competitive growth PMID:23103169
- NUP84: null, homozygous diploid, competitive growth PMID:23103169
- NAM7: null, homozygous diploid, competitive growth PMID:23103169
- UTR1: null, homozygous diploid, competitive growth PMID:23103169
- PUT1: null, homozygous diploid, competitive growth PMID:23103169
- CBP2: null, homozygous diploid, competitive growth PMID:23103169
- NUM1: null, homozygous diploid, competitive growth PMID:23103169
- BCK1: null, homozygous diploid, competitive growth PMID:23103169
- YPL102C: null, homozygous diploid, competitive growth PMID:23103169
- SYO1: null, homozygous diploid, competitive growth PMID:23103169
- PEP3 (tethering complex subunit PEP3): null, homozygous diploid, competitive growth PMID:23103169
- LSM7: null, homozygous diploid, competitive growth PMID:23103169
- REI1: null, homozygous diploid, competitive growth PMID:23103169
- MIS1: null, homozygous diploid, competitive growth PMID:23103169
- SDH7: null, homozygous diploid, competitive growth PMID:23103169
- ARL3: null, homozygous diploid, competitive growth PMID:23103169
- MRPL40: null, homozygous diploid, competitive growth PMID:23103169
- SWF1 (palmitoyltransferase SWF1): null, homozygous diploid, competitive growth PMID:23103169
- MSF1: null, homozygous diploid, competitive growth PMID:23103169
- YDR114C: null, homozygous diploid, competitive growth PMID:23103169
- APM3: null, homozygous diploid, competitive growth PMID:23103169
- MSW1: null, homozygous diploid, competitive growth PMID:23103169
- MEF2: null, homozygous diploid, competitive growth PMID:23103169
- RIM20: null, homozygous diploid, competitive growth PMID:23103169
- MSD1: null, homozygous diploid, competitive growth PMID:23103169
- YDL172C: null, homozygous diploid, competitive growth PMID:23103169
- YNK1 (nucleoside diphosphate kinase): null, homozygous diploid, competitive growth PMID:23103169
- MRPL8: null, homozygous diploid, competitive growth PMID:23103169
- ATP18: null, homozygous diploid, competitive growth PMID:23103169
- SPT21: null, homozygous diploid, competitive growth PMID:23103169
- LEO1: null, homozygous diploid, competitive growth PMID:23103169
- YPR050C: null, homozygous diploid, competitive growth PMID:23103169
- CYT1: null, homozygous diploid, competitive growth PMID:23103169
- GIM4 (tubulin-binding prefolding complex subunit GIM4): null, homozygous diploid, competitive growth PMID:23103169
- YOR366W: null, homozygous diploid, competitive growth PMID:23103169
- MAL31: null, homozygous diploid, competitive growth PMID:23103169
- MRPS16: null, homozygous diploid, competitive growth PMID:23103169
- CHS5: null, homozygous diploid, competitive growth PMID:23103169
- EXO5: null, homozygous diploid, competitive growth PMID:23103169
- YDR269C: null, homozygous diploid, competitive growth PMID:23103169
- YCR087W: null, homozygous diploid, competitive growth PMID:23103169
- YOR199W: null, homozygous diploid, competitive growth PMID:23103169
- RSM28: null, homozygous diploid, competitive growth PMID:23103169
- RPL33B: null, homozygous diploid, competitive growth PMID:23103169
- ATP20: null, homozygous diploid, competitive growth PMID:23103169
- TPS1: null, homozygous diploid, competitive growth PMID:23103169
- CYT2: null, homozygous diploid, competitive growth PMID:23103169
- ADE1 (phosphoribosylaminoimidazolesuccinocarboxamide synthase): null, homozygous diploid, competitive growth PMID:23103169
- IRA2: null, homozygous diploid, competitive growth PMID:23103169
- SRN2 (ESCRT-I subunit protein SRN2): null, homozygous diploid, competitive growth PMID:23103169
- ISM1: null, homozygous diploid, competitive growth PMID:23103169
- HMG1: null, homozygous diploid, competitive growth PMID:23103169
- RPL19A (60S ribosomal protein eL19 RPL19A): null, homozygous diploid, competitive growth PMID:23103169
- RPL22A: null, homozygous diploid, competitive growth PMID:23103169
- URE2: null, homozygous diploid, competitive growth PMID:23103169
- RVS161: null, homozygous diploid, competitive growth PMID:23103169
- VPS63: null, homozygous diploid, competitive growth PMID:23103169
- MIR1: null, homozygous diploid, competitive growth PMID:23103169
- IRC19: null, homozygous diploid, competitive growth PMID:23103169
- MRPL22: null, homozygous diploid, competitive growth PMID:23103169
- SNX4: null, homozygous diploid, competitive growth PMID:23103169
- NCS6: null, homozygous diploid, competitive growth PMID:23103169

Phenotype: competitive fitness: decreased (ethanol)
Parent terms: is a competitive fitness: decreased
